# EIF2AK4

Organism: Homo sapiens
Source: Harmonizome dataset PhosphoSitePlus Substrates of Kinases
Set type: kinase
Association: substrate-kinase associations from low-throughput or high-throughput phosphoproteomics data
Measurement: association by data aggregation

eukaryotic translation initiation factor 2 alpha kinase 4. This gene encodes a member of a family of kinases that phosphorylate the alpha subunit of eukaryotic translation initiation factor-2 (EIF2), resulting in the downregulaton of protein synthesis. The encoded protein responds to amino acid deprivation by binding uncharged transfer RNAs. It may also be activated by glucose deprivation and viral infection. Mutations in this gene have been found in individuals suffering from autosomal recessive pulmonary venoocclusive-disease-2. [provided by RefSeq, Mar 2014] (NCBI Entrez Gene Database, 440275)

Genes (2):
- EIF2S1 (eukaryotic translation initiation factor 2 subunit alpha)
- MARS1 (methionyl-tRNA synthetase 1)

Link: http://www.ncbi.nlm.nih.gov/gene/440275
